# BDBM92454

Organism: Homo sapiens
Source: Probes & Drugs

Targets (4):
- EGFR (epidermal growth factor receptor): cellular pActivity 7.82
- ERBB2 (erb-b2 receptor tyrosine kinase 2): cellular pActivity 7.82
- ERBB3 (erb-b2 receptor tyrosine kinase 3): cellular pActivity 7.82
- ERBB4 (erb-b2 receptor tyrosine kinase 4): cellular pActivity 7.82
